# energy homeostasis

Organism: Homo sapiens
Source: Harmonizome dataset GO Biological Process Annotations 2015
Set type: biological process

Any process involved in the balance between food intake (energy input) and energy expenditure. (Gene Ontology, GO_0097009)

Genes (8):
MEX3C, AMPD2, MRAP2, EDN2, CRTC3, PRCP, OMA1, AMPD3

Link: http://amigo.geneontology.org/amigo/term/GO:0097009
